# DiGeorge syndrome

Organism: Xenopus laevis
Source: Alliance of Genome Resources disease annotations
Evidence codes: IEA electronic annotation

A syndrome that has material basis in a large deletion of the chromosome 22q11.2 region which includes the DGS gene needed for development of the thymus and related glands with subsequent lack of T-cell production.

Associated genes (8):
- ufd1.L (ubiquitin recognition factor in ER associated degradation 1 L homeolog): implicated via orthology, IEA based on UFD1 (Hsa)
- arvcf.L (ARVCF, delta catenin family member L homeolog): implicated via orthology, IEA based on ARVCF (Hsa)
- ufd1.S (ubiquitin recognition factor in ER associated degradation 1 S homeolog): implicated via orthology, IEA based on UFD1 (Hsa)
- dvl1.L (dishevelled segment polarity protein 1 L homeolog): implicated via orthology, IEA based on DVL1 (Hsa)
- arvcf.S (ARVCF, delta catenin family member S homeolog): implicated via orthology, IEA based on ARVCF (Hsa)
- tbx1.S (T-box 1 S homeolog): implicated via orthology, IEA based on TBX1 (Hsa)
- tbx1.L (T-box 1 L homeolog): implicated via orthology, IEA based on TBX1 (Hsa)
- dvl1.S (dishevelled segment polarity protein 1 S homeolog): implicated via orthology, IEA based on DVL1 (Hsa)

Identifier: DOID:11198
Synonyms: 22q11.2 deletion syndrome; 22q11.2DS; autosomal dominant Opitz G Bbb syndrome; chromosome 22q11.2 deletion syndrome; DGS; DiGeorge's syndrome
Parent terms: is a autosomal dominant disease; is a 22q11 Deletion Syndrome
